Gene set: Kleefstra syndrome due to 9q34 microdeletion ORPHA:96147
Species: Homo sapiens
Database: Enrichr library Orphanet Augmented 2021
Set type: genes associated with a disease
Resource: http://www.orphadata.org/

Genes (101):
SNAPC4, SF1, EWSR1, PHF12, CHD8, SON, CABIN1, EHMT1, BPTF, INTS1, ZNF335, BRD2, EP400, HERC2, SETD5, ILF3, NELFA, KDM2B, TCOF1, RBM33, PKD1P6, BRD1, UBTF, HUWE1, PRRC2B,
SIPA1L3, CROCCP2, RBM19, PCNT, SUPT6H, ZNF687, CHD4, ZNF609, SAFB2, ANKLE2, FAM193A, TRRAP, MAU2, GIGYF1, DIDO1, HCFC1, SMARCC2, SLX4, NUMA1, POLE, NCBP3, SYMPK, KLHDC4, INTS3, CAPN15,
CDK12, SEC16A, RABL6, CEP250, CLEC16A, PRR12, TFAP4, SRRM2, SFSWAP, ZNF646, SUGP2, CROCC, GAK, SNRNP70, ZBTB40, YLPM1, DIS3L2, DIP2A, GTF3C1, ZNF839, ANKRD11, GCN1, PASK, SNRNP200, BRF1,
EHMT2, PRDM15, PRRC2C, GON4L, ZC3H4, CDK13, TET3, ACIN1, DNM2, TUBGCP6, ZC3H18, SPEN, BRD9, KANSL1, KMT2D, UBR4, CPSF1, DOT1L, PHRF1, BAZ2A, ARID1A, SRCAP, GATAD2A, UBR5, MCM3AP,
SETDB1
